Organism: Caenorhabditis elegans
Source: Alliance of Genome Resources disease annotations
Evidence codes: IEA electronic annotation; IMP mutant phenotype

Associated genes (9):
- C47E12.2 (ADP/ATP translocase): implicated via orthology, IEA based on PET9 (Sce)
- ant-1.2 (ADP/ATP translocase): marker via orthology, IEA based on SLC25A4 (Hsa) | implicated via orthology, IEA based on PET9 (Sce)
- ant-1.3 (ADP/ATP translocase): implicated via orthology, IEA based on PET9 (Sce) | marker via orthology, IEA based on SLC25A4 (Hsa)
- ant-1.4 (ADP/ATP translocase): implicated via orthology, IEA based on PET9 (Sce) | marker via orthology, IEA based on SLC25A4 (Hsa)
- ant-1.1 (ADP/ATP translocase): implicated via orthology, IEA based on PET9 (Sce) | marker via orthology, IEA based on SLC25A4 (Hsa)
- lge-1 (Glycosyltransferase-like protein LARGE): implicated via orthology, IEA based on Large1 (Mmu)
- frg-1 (Protein FRG1 homolog): implicated via orthology, IEA based on FRG1 (Dme) | implicated, IMP PMID:20215405
- cdh-4 (Cadherin-4): implicated via orthology, IEA based on Fat1 (Mmu)
- F25B4.7 (ADP/ATP translocase): implicated via orthology, IEA based on PET9 (Sce)

Disease: facioscapulohumeral muscular dystrophy
An autosomal dominant degenerative muscle disease characterized by slowly progressive weakness of the muscles of the face, upper-arm, and shoulder girdle. The onset of symptoms usually occurs in the first or second decade of life. Affected individuals usually present with impairment of upper extremity elevation. This tends to be followed by facial weakness, primarily involving the orbicularis oris and orbicularis oculi muscles. (Neuromuscul Disord 1997;7(1):55-62; Adams et al., Principles of Neurology, 6th ed, p1420)
Identifier: DOID:11727
Synonyms: facioscapulohumeral atrophies; facioscapulohumeral atrophy; Facio-Scapulo-Humeral Dystrophy; facioscapulohumeral muscular dystrophies; Facioscapulohumeral Type Progressive Muscular Dystrophy; Facioscapuloperoneal Muscular Dystrophy
Parent terms: is a muscular dystrophy
